positive regulation of synaptic assembly at neuromuscular junction
Mus musculus, Gene Ontology annotations

Any process that activates or increases the frequency, rate or extent of synaptic assembly at neuromuscular junction.

Identifier: GO:0045887
Synonyms: up regulation of synaptic growth at neuromuscular junction; up-regulation of synaptic growth at neuromuscular junction; upregulation of synaptic growth at neuromuscular junction
Parent terms: is a regulation of synaptic assembly at neuromuscular junction; is a positive regulation of developmental growth; is a positive regulation of synapse assembly; is a positive regulation of neuromuscular junction development
Regulates: positively regulates synaptic assembly at neuromuscular junction
Aspect: biological process
Evidence codes: IMP mutant phenotype; ISO sequence orthology

Genes annotated directly (3):
- Gsk3b (glycogen synthase kinase 3 beta): involved in, ISO
- Musk (muscle, skeletal, receptor tyrosine kinase): involved in, ISO
- Agrn (agrin): involved in, IMP PMID:10402191
